hsa-miR-761
Homo sapiens, ENCORI (starBase), predicted sites supported by Argonaute CLIP-seq

Targets (1878):
AAGAB, ABCA1, ABCA2, ABCB1, ABCC5, ABCD4, ABHD2, ABI2, ABL2, ABLIM1, AC006030.1, AC007192.1, AC008695.1, AC010422.5, AC010422.8, AC011511.4, AC013489.1, AC068946.2, AC069288.1, AC073508.2, AC106886.5, AC120057.2, AC137834.1, AC139530.2, ACAT1,
ACLY, ACOX1, ACSL4, ACTR2, ACVR1B, ACVR2A, ACVRL1, ADAM19, ADAM22, ADAM23, ADAMTS19, ADAR, ADCY6, ADGRE5, ADGRG1, ADGRL2, ADRB2, ADSS2, AFAP1, AGO1, AGO4, AGPS, AHCY, AHCYL1, AHDC1,
AHNAK2, AHSA1, AIDA, AJUBA, AK3, AK4, AKAP12, AKAP13, AKR1B1, AKT2, AL049629.2, AL121758.1, AL136295.1, AL136295.4, AL139353.1, AL358472.7, AL441992.2, ALB, ALDH1B1, ALDH2, ALDH3A2, ALDH9A1, ALG1, ALG3, ALPK3,
ALX4, AMDHD2, AMER1, AMIGO1, AMMECR1L, ANGEL1, ANKLE1, ANKRD11, ANKRD12, ANKRD13B, ANKRD33B, ANKRD40, ANKRD52, ANKS6, ANP32E, ANXA5, AP000944.5, AP001458.2, AP001931.2, AP003419.1, AP1G1, AP2A1, AP2B1, AP3B1, AP3M1,
APBB1, APC, APEX2, API5, APLN, APLP2, APOD, APP, APPL1, ARCN1, AREL1, ARFGAP2, ARFGEF2, ARHGAP17, ARHGAP18, ARHGAP19, ARHGAP26, ARHGAP32, ARHGAP35, ARHGAP5, ARHGEF10, ARHGEF12, ARID1A, ARID1B, ARID2,
ARID3A, ARID3B, ARIH2, ARL1, ARL10, ARL2, ARL4C, ARL8B, ARMC5, ARPC5L, ARPIN, ARPP21, ARRDC4, ARSB, ARVCF, ASAH1, ASAP1, ASB1, ASH1L, ASNSD1, ASPH, ASPNAT, ASXL1, ATF7, ATG13,
ATG4A, ATG9A, ATIC, ATP11A, ATP13A3, ATP2A2, ATP2A3, ATP2B1, ATP2B3, ATP2B4, ATP2C1, ATP6V0E2, ATP6V1C1, ATP6V1E1, ATP8B2, ATPAF1, ATXN1L, ATXN7L3, AURKA, AVL9, B3GAT3, B4GALT1, BACE1, BACE2, BAG5,
BAIAP2, BAZ2A, BCAR1, BCL11B, BCL2L11, BCL2L13, BCL2L2, BCL6, BCL6B, BCL7A, BCL9L, BIRC5, BLTP2, BMP2, BMP2K, BMPR1A, BORCS6, BORCS8, BRAF, BRD8, BRPF1, BRPF3, BRWD1, BSCL2, BSDC1,
BSN, BTBD1, BTBD3, BTG2, C11orf58, C19orf12, C19orf47, C1orf226, C1QTNF5, C1R, C21orf91, C22orf39, C2CD2, C8orf33, CA12, CAB39, CACFD1, CACNA2D1, CACUL1, CADM1, CADM3, CALCOCO2, CALM1, CALU, CAMK2A,
CAMTA2, CAPRIN1, CAPZA1, CARD19, CARM1, CASC3, CASK, CASKIN1, CBFA2T2, CBL, CBR1, CBX6, CCAR1, CCDC50, CCDC71L, CCDC85C, CCDC88A, CCDC88C, CCDC9B, CCN4, CCNF, CCNL2, CCNT1, CCNT2, CD164,
CD276, CD320, CD37, CD47, CD59, CD63, CD93, CDC14A, CDC23, CDC25B, CDC42BPA, CDC42EP2, CDC42EP3, CDC42SE1, CDC50A, CDCA4, CDH11, CDH13, CDIPT, CDK10, CDK11A, CDK17, CDK19, CDK2, CDK5R1,
CDK6, CDS1, CDS2, CDV3, CEBPZOS, CELF1, CELSR2, CEMIP, CEMIP2, CEP72, CEP85, CERK, CERS1, CERS6, CES2, CFAP54, CFAP97, CH25H, CHAC1, CHD2, CHD3, CHMP4B, CHP1, CHRM1, CHST7,
CIC, CIPC, CISD2, CKAP5, CKB, CLASP1, CLCN3, CLDN6, CLINT1, CLN8, CLNS1A, CLOCK, CLSTN1, CLTC, CLUH, CMTR1, CNIH1, CNOT12, CNOT2, CNOT6L, CNOT9, COA7, COBLL1, COG2, COL12A1,
COL1A1, COL1A2, COL4A5, COL6A1, COL6A3, COLGALT1, COMT, CORO1C, COX10, CPA4, CPD, CPEB2, CPEB3, CPEB4, CPNE3, CPSF7, CRACR2B, CREB3L2, CREBL2, CREBZF, CRIP2, CRKL, CRTC3, CS, CSF1,
CSNK1G3, CST3, CTBP1, CTDSP1, CTDSP2, CTNNA1, CTNNB1, CTNNBIP1, CTNND1, CTSB, CTSS, CTTNBP2, CUL2, CUL4A, CX3CL1, CXXC5, CYB561, CYB561A3, CYB5B, CYFIP1, CYFIP2, CYLD, CYP3A5, CYRIB, D2HGDH,
DAGLA, DAP, DAPK1, DBNDD2, DCAF10, DCAKD, DCBLD1, DCP2, DCTN1, DCTN4, DCTN5, DCUN1D1, DCUN1D4, DDHD2, DDI2, DDIAS, DDX17, DDX5, DDX52, DDX54, DEK, DENND10, DENND2B, DERA, DERL1,
DESI1, DET1, DFFA, DGCR2, DGCR6L, DGKD, DGKE, DHCR7, DHX30, DHX33, DHX36, DHX37, DIAPH1, DICER1, DIDO1, DIPK2B, DISP2, DLG3, DLL1, DMXL2, DNAJA1, DNAJB4, DNAJB5, DNAJB6, DNAJB9,
DNAJC10, DNAJC16, DNAJC5, DNM1L, DOCK1, DOCK4, DOCK5, DOCK9, DOK4, DOLPP1, DPAGT1, DPP8, DPYSL5, DSG2, DST, DTNA, DTX4, DUS1L, DUS4L-BCAP29, DYRK2, DZIP1, DZIP1L, E2F7, ECEL1, EDA,
EDA2R, EDC3, EDF1, EDN1, EDRF1, EEF1A1, EEF2K, EEFSEC, EFCAB14, EFHD1, EIF2AK2, EIF4A3, EIF4B, EIF4EBP2, EIF4G1, EIF4G3, ELAPOR2, ELL, ELOA, ELOVL5, ELOVL6, ELP6, EMB, EML4, EMP3,
EN2, ENC1, ENDOD1, ENG, ENTPD4, ENTPD5, ENTREP3, EOGT, EPB41L5, EPC1, EPPK1, ERBB2, ERC1, ERCC2, ERCC6, ERG, ERG28, ERGIC2, ERMP1, ERP29, ESPL1, ESR1, ESRP2, ESRRA, ESYT2,
ETF1, ETFRF1, ETS1, ETV1, ETV5, EXOC2, EXOC4, EXTL3, EZH1, FAABTP, FAF2, FAM120A, FAM133B, FAM168A, FAM171B, FAM193B, FAM199X, FAM20B, FAM219B, FAM53C, FAM91A1, FASN, FASTK, FBRS, FBXL2,
FBXO16, FBXO21, FBXO31, FBXO44, FBXW7, FDXR, FECH, FGD6, FGF2, FGFR1, FHIP2B, FHL1, FICD, FIGN, FKBP10, FKBP1C, FKBP9, FLOT2, FLYWCH1, FN3KRP, FNDC3A, FOCAD, FOSL2, FOXJ3, FOXK1,
FOXK2, FOXO1, FRS2, FRY, FSCN1, FUNDC2, FZD4, G3BP2, GABARAP, GABPB2, GABRA4, GALNT1, GALNT4, GALNT7, GAN, GANAB, GARRE1, GATAD2B, GATD1, GCNT3, GDF1, GDI1, GDI2, GET4, GFAP,
GFOD1, GFRA1, GGA3, GHITM, GINS3, GINS4, GIPC1, GJA1, GLS, GLUD1, GLYCTK, GNAI2, GNAL, GNE, GNS, GOLGA1, GOLGB1, GOLPH3L, GOLT1B, GORASP2, GOSR1, GPAM, GPAT2, GPAT4, GPATCH8,
GPD1L, GPR107, GPR157, GPR27, GPR6, GPR63, GPRASP1, GPSM1, GPX1, GPX4, GRAMD2A, GRAMD2B, GRB10, GRB7, GRIN1, GRK2, GRN, GSK3B, GTF2A1, GTF3C3, GTF3C4, GXYLT1, H2AC6, HACD3, HAS2,
HAUS5, HBP1, HCFC1, HDAC1, HDAC10, HDAC5, HDGF, HDHD5, HDLBP, HEATR5A, HEATR6, HECTD4, HELZ, HGH1, HGSNAT, HIC1, HID1, HIP1, HIPK1, HIPK2, HIRA, HK2, HMBOX1, HMCES, HMG20A,
HMGA1, HMGN4, HNF4A, HNRNPA3, HNRNPUL2-BSCL2, HOMER1, HPS4, HRK, HS2ST1, HSD17B10, HSF1, HSP90AB1, HSP90B1, HSPA4L, HSPA8, HTT, HYCC1, IBA57, ICA1, ICMT, ICOSLG, ID4, IFIH1, IFNAR1, IFNLR1,
IFRD1, IFT122, IFT46, IGF1R, IGF2BP3, IGSF3, IKBKB, IL17RD, IL2RB, IL4R, IL6R, IMP4, INCENP, ING1, INO80B-WBP1, INO80E, INSIG1, INSR, INTS14, INTS2, INTS3, INTS5, IP6K1, IP6K2, IPO4,
IPO7, IPO8, IPO9, IPPK, IRAK2, IRF2BPL, IRF4, IRGQ, IRS1, IRS2, ISCU, ITCH, ITGA6, ITGAV, ITGB8, ITPR1, ITPR3, ITPRIP, JADE1, JADE2, JAG2, JAM3, JCAD, JMJD8, JPH1,
JPT1, JUNB, JUP, KANSL3, KATNB1, KBTBD11-OT1, KCMF1, KCNB1, KCNC2, KCNC4, KCNJ10, KCNJ11, KCNK1, KCNS1, KCTD15, KCTD17, KCTD19, KDM2A, KDM6B, KDM7A, KDSR, KHDC4, KHNYN, KIAA0232, KIAA0319L,
KIAA0930, KIAA1143, KIAA1671, KIF13A, KIF18B, KIF1A, KIF1B, KIF21B, KIF5A, KIFC2, KIFC3, KIRREL1, KLC2, KLHDC10, KLHL15, KLHL18, KMT2C, KMT2D, KMT2E, KMT5A, KPNA1, KPNA4, KPNA5, KRAS, KREMEN1,
KRT8, KYAT3, LAMC1, LAMTOR4, LAPTM4B, LARP1, LASP1, LATS1, LATS2, LCOR, LDB1, LDOC1, LETM1, LGALS8, LGALSL, LIMD1, LIMK2, LIN28B, LIPG, LIPH, LITAF, LMAN2, LMBR1, LMBR1L, LMBRD2,
LMNA, LMNB2, LMOD1, LMTK2, LMX1B, LNPEP, LONP1, LONP2, LONRF1, LPCAT1, LPGAT1, LRATD2, LRCH3, LRP8, LRPPRC, LRRC1, LRRC14, LRRC32, LRRC59, LSM11, LSM12, LTBP3, LTBP4, LUC7L, LUZP1,
LY6E, LYAR, LYNX1, LYPLA1, LYSMD2, MACC1, MAF1, MAFG, MAFK, MAK16, MAMSTR, MAN1B1, MAN2A2, MAP1A, MAP3K11, MAP3K2, MAP3K21, MAP3K4, MAP4, MAP7, MAPK1, MAPK3, MAPK8, MAPKAPK3, MAPKBP1,
MAPRE1, MARCHF6, MARS1, MARVELD1, MAST4, MATCAP2, MAZ, MBD3, MBOAT2, MCC, MCFD2, MCM5, MCRS1, MCU, MDM2, MEAF6, MECOM, MECP2, MED11, MED15, MED22, MED24, MED28, MED7, MEF2A,
MEGF8, MESD, MFN2, MFRP, MFSD12, MGA, MGAT4A, MGLL, MGST1, MIA-RAB4B, MICU1, MID1, MIDEAS, MIEF1, MIEF2, MIER3, MINK1, MKLN1, MKNK1, MLLT10, MLPH, MLXIP, MMGT1, MMP16, MMS19,
MN1, MNT, MOBP, MON2, MOSMO, MPC1, MPDU1, MPI, MPP7, MPZL3, MRM2, MROH7-TTC4, MRPL35, MRPS25, MRPS35, MSI2, MST1R, MT1E, MT2A, MTA3, MTAP, MTARC1, MTCL2, MTFR1L, MTHFR,
MTMR2, MTMR3, MTMR4, MTPN, MTUS1, MUC5B, MVB12B, MXD3, MYADM, MYDGF, MYEF2, MYH6, MYH9, MYL6, MYLK, MYO18A, MYO1C, MYO1D, MYO5A, MYRF, MYT1L, MZB1, N4BP1, NAA15, NAA25,
NAA30, NAA50, NADK, NADSYN1, NAGLU, NANOS1, NAP1L4, NASP, NAV1, NBR1, NCAPD2, NCBP2AS2, NCDN, NCKAP1, NCKIPSD, NCOA3, NCOR2, NCS1, NDRG3, NDST1, NDUFA2, NDUFAF3, NDUFAF4, NDUFC2, NDUFS8,
NECTIN1, NEDD4L, NEK6, NEK7, NEO1, NEURL1B, NFATC2, NFATC3, NFIA, NFIC, NFKB1, NFS1, NHLRC3, NHSL1, NHSL3, NIPA2, NIPSNAP1, NISCH, NKX3-1, NMT1, NOL12, NOL6, NOP16, NOTCH2, NPC2,
NPEPPS, NPRL3, NPTN, NR3C1, NR4A1, NRARP, NRAS, NRBP1, NRDE2, NRIP1, NRP1, NRP2, NRXN3, NSD1, NSD2, NTN1, NTRK2, NUAK2, NUCKS1, NUDCD3, NUDT16, NUDT19, NUDT4, NUFIP2, NUMA1,
NUP107, NUP210, NUP214, NUP50, NUP58, NUP98, NUTF2, OAS3, OAZ2, ODR4, OGFOD2, OMG, OS9, OSBPL3, OSTM1, OTUB1, OTUD4, OTUD7B, OTULIN, OXLD1, OXR1, OXSM, P2RX6, P2RY11, P4HTM,
PABIR2, PACS1, PAFAH1B1, PAFAH1B2, PAFAH2, PAG1, PAIP2B, PAK2, PALD1, PALLD, PALS1, PAN2, PANK1, PANK2, PANX2, PAPPA, PARD6B, PARD6G, PARM1, PARP12, PATL1, PAWR, PCDH7, PCGF5, PCMT1,
PCNX3, PCTP, PCYOX1L, PCYT1A, PDCD4, PDE3B, PDE4B, PDIK1L, PDLIM1, PDLIM5, PDPK1, PDPN, PDXK, PDZD8, PEBP1, PEDS1, PEDS1-UBE2V1, PEG10, PELP1, PER2, PERP, PFAS, PFKFB4, PFKL, PGAP3,
PGAP6, PGF, PGR, PGRMC2, PHB1, PHF10, PHF6, PHLDA3, PHLPP2, PI4K2B, PIDD1, PIEZO1, PIGC, PIGG, PIGQ, PIGS, PIK3CB, PIK3R2, PIK3R3, PIM1, PIP4K2B, PISD, PITPNA, PITPNM2, PITPNM3,
PKD1, PKDCC, PKIA, PLA2G12A, PLA2G15, PLAGL2, PLBD2, PLD1, PLEC, PLEKHA3, PLEKHB2, PLEKHG4, PLEKHH1, PLEKHO2, PLK2, PLK4, PLPP3, PLPP6, PLPPR2, PLPPR4, PLS3, PLSCR4, PLXNA1, PLXNA2, PMPCB,
PNPLA2, PNPLA6, PNPO, POC1B-GALNT4, PODXL, PODXL2, POGK, POLD3, POLD4, POLDIP3, POLE, POLE3, POLR1A, POLR2C, POLR3D, POLR3E, POLR3H, POMGNT1, POMT2, POU2F1, PPAN-P2RY11, PPARGC1B, PPFIBP1, PPIH, PPIL2,
PPM1A, PPM1F, PPM1H, PPM1L, PPME1, PPP1R12A, PPP1R12B, PPP1R13B, PPP1R16B, PPP1R2, PPP1R3B, PPP1R3D, PPP2CB, PPP2R1A, PPP6C, PPP6R2, PPTC7, PRDM4, PREB, PRELID3B, PREX1, PRICKLE2, PRIMA1, PRKAA2, PRKAB2,
PRKAG2, PRKAR1A, PRKAR2A, PRKCSH, PRLR, PRMT2IP, PROM2, PROSER1, PROX1, PRR13, PRRC2C, PRRX1, PRSS23, PRTG, PRXL2C, PSD3, PSEN1, PSMA4, PSMC3IP, PSMD10, PSMD11, PSMD2, PSMD4, PSMD7, PSME4,
PSMF1, PTAR1, PTCD3, PTCH1, PTDSS1, PTEN, PTGR3, PTPA, PTPN1, PTPN14, PTPN4, PTPRJ, PTPRN, PUM1, PURA, PURB, PXYLP1, PYGB, QARS1, QKI, QPRT, QSER1, QSOX1, QSOX2, QTRT2,
R3HDM2, RAB11FIP1, RAB14, RAB1B, RAB21, RAB35, RAB4B, RAB4B-EGLN2, RAB5B, RAB6A, RAB8A, RADIL, RAF1, RAI14, RALGAPA2, RALGAPB, RAP2B, RAPGEF1, RAPGEF6, RAPGEFL1, RAPH1, RARB, RARS1, RASEF, RASGEF1B,
RASSF3, RASSF5, RAVER1, RBM15B, RBM19, RBM20, RBM22, RBM25, RBM4, RBMS1, RBSN, RBX1, RC3H1, RC3H2, RCE1, RCOR1, REEP1, RELA, REPIN1, RETREG2, REV3L, REXO1, RFX1, RFX7, RGL1,
RGMA, RGP1, RGS3, RHBDF2, RHNO1, RHOBTB2, RHOJ, RHPN1, RHPN2, RIC1, RICTOR, RIMKLB, RIMOC1, RIMS3, RMI2, RMND5B, RNASE1, RNASEH2C, RNF111, RNF115, RNF122, RNF139, RNF144B, RNF152, RNF169,
RNF2, RNF216, RNF217, RNF38, RNF44, RNF8, RNH1, ROBO4, ROCK2, ROGDI, RPH3A, RPIA, RPL14, RPL23, RPL28, RPL37, RPL8, RPLP0, RPP25, RPRD1A, RPRD1B, RPRD2, RPS6KA3, RPS6KA4, RPSA,
RPUSD1, RREB1, RRP1B, RSAD1, RSF1, RTF1, RTL10, RTN3, RTTN, RUBCN, RUNX1, RUSF1, RYBP, S1PR1, SACM1L, SACS, SAFB, SAMD4A, SARM1, SART3, SBNO1, SCAMP3, SCAMP4, SCAP, SCD,
SCN2A, SCN4B, SDAD1, SEC14L4, SEC16A, SEC22C, SEC24C, SECISBP2L, SELENOI, SEMA6D, SENP2, SEPTIN3, SEPTIN4, SERF2, SERTAD4, SESN1, SESN3, SESTD1, SETD5, SF3A1, SFXN5, SGCA, SGCB, SGMS2, SH3BGRL3,
SH3BP4, SH3GL1, SH3PXD2A, SHCBP1, SHISA5, SHISAL1, SHOC2, SHROOM3, SIDT1, SIGMAR1, SIK1, SIK2, SIK3, SIN3B, SIRT7, SIX4, SKI, SKIL, SLAIN2, SLC11A2, SLC16A13, SLC18B1, SLC1A2, SLC1A4, SLC1A5,
SLC22A11, SLC22A15, SLC23A2, SLC25A10, SLC25A11, SLC25A22, SLC25A23, SLC25A29, SLC25A3, SLC25A36, SLC25A37, SLC25A39, SLC25A42, SLC25A44, SLC27A1, SLC29A2, SLC29A4, SLC2A13, SLC30A1, SLC30A7, SLC31A2, SLC35A3, SLC35E2B, SLC35F2, SLC35F5,
SLC35H1, SLC36A1, SLC38A9, SLC39A1, SLC39A14, SLC44A1, SLC44A2, SLC44A5, SLC5A3, SLC66A1, SLC66A2, SLC67A2, SLC6A6, SLC75A1, SLC7A2, SLC7A6OS, SLC8A1, SLC9A1, SLC9A3, SLC9A6, SLC9A8, SLF2, SLFN11, SLK, SMAD3,
SMAD5, SMARCC2, SMARCD1, SMARCD2, SMARCE1, SMG5, SMG7, SMIM13, SMOC1, SMPD1, SMPD4, SMURF1, SMYD1, SMYD4, SMYD5, SNAP91, SNCG, SNRPA1, SNRPN, SNTA1, SNURF, SNX1, SNX11, SNX12, SNX27,
SNX30, SNX8, SNX9, SOBP, SOCS5, SON, SORBS1, SORBS2, SORBS3, SORL1, SORT1, SOS2, SOX7, SP1, SPART, SPATS2L, SPCS3, SPECC1, SPECC1L, SPEN, SPOUT1, SPRYD3, SPTAN1, SPTBN2, SPTY2D1,
SQSTM1, SRC, SRCAP, SREBF1, SREBF2, SRGAP1, SRGAP3, SRM, SRP72, SRPK1, SRRM4, SRSF1, SRSF10, SRSF11, SRSF6, SRSF7, SRXN1, SSBP3, SSH3, SSR1, SSRP1, SSU72, ST3GAL5, ST6GAL1, STAG2,
STARD13, STARD4, STARD7, STAT1, STAT5B, STEAP3, STK10, STK11, STK24, STK26, STK40, STRN, STT3B, STX16, STX3, STX6, STXBP1, STXBP3, SUCLG1, SULF1, SUN1, SUPT16H, SUPT6H, SURF4, SUSD6,
SUV39H2, SUZ12, SYNCRIP, SYNJ2, SYNPO, SYNRG, SYS1-DBNDD2, SYVN1, SZT2, TACC1, TADA2B, TANC2, TAOK1, TAOK3, TARBP2, TARDBP, TBC1D10B, TBC1D16, TBC1D24, TBC1D25, TBL1X, TBL1XR1, TBPL1, TBX2, TCAIM,
TCF3, TCTN1, TDP1, TEAD1, TECPR1, TECPR2, TEF, TELO2, TENT4B, TENT5A, TET3, TEX2, TFAP2A, TFAP2C, TFRC, TGFBR1, TGFBR3, TGFBRAP1, TGIF2, TGOLN2, THAP12, THAP6, THBS2, THOC5, THRA,
THRAP3, THY1, TIGD5, TIMM10B, TIMMDC1, TIMP2, TIPE1, TJAP1, TK1, TK2, TLE3, TLE4, TLK1, TLL1, TLN1, TM4SF18, TM7SF2, TM9SF1, TMC6, TMED10, TMED5, TMED8, TMED9, TMEM109, TMEM127,
TMEM144, TMEM14A, TMEM161B, TMEM167A, TMEM178B, TMEM183A, TMEM184B, TMEM216, TMEM222, TMEM245, TMEM248, TMEM258, TMEM263, TMEM268, TMEM33, TMEM39B, TMEM43, TMEM63B, TMEM87A, TMEM87B, TMPPE, TMTC4, TNFAIP1, TNFAIP3, TNFRSF10C,
TNFSF9, TNIK, TNPO1, TNPO2, TNRC6B, TNS1, TOB2, TOLLIP, TOMM22, TOMM34, TONSL, TPGS2, TPM2, TPM3, TPP1, TPPP3, TPRG1L, TRA2B, TRAF3, TRAF7, TRANK1, TRAP1, TRAPPC3, TRAPPC4, TRIB1,
TRIM33, TRIOBP, TRIP10, TRMT10A, TRMT112, TROAP, TRPC4AP, TRPV4, TSC22D1, TSKU, TSPAN14, TSPAN18, TSPAN5, TSPAN6, TSPYL5, TTC14, TTC19, TTC28, TTC4, TTLL4, TTN, TTPAL, TTYH3, TUBA4A, TULP4,
TWSG1, TXN2, TXNDC15, TYRO3, U2SURP, UAP1L1, UBAP2L, UBE2H, UBE2I, UBE2J1, UBE2K, UBE2O, UBE2QL1, UBE2R2, UBE2V1, UBE2Z, UBE3C, UBE4A, UBE4B, UBFD1, UBN2, UBR3, UBTD1, UBXN2B, UCHL1,
UCP2, UGGT1, UGT8, UHMK1, UNG, USB1, USF3, USP10, USP14, USP22, USP24, USP3, USP36, USP42, UTRN, VANGL1, VANGL2, VAPB, VASH1, VAT1, VAV2, VCPIP1, VGLL4, VMA21, VPS51,
VPS53, VSIG10, VSIR, VTA1, VTI1A, VTI1B, VWF, WAC, WAPL, WASF2, WBP1, WDCP, WDR26, WDR33, WDR36, WDR37, WDR5, WDR75, WDR82, WDR83OS, WDR91, WDTC1, WNK1, WNK2, WNK3,
WSB1, WSB2, WWP2, XBP1, XIAP, XIRP2, XPC, XPNPEP3, XPO7, XPR1, XRN1, XRRA1, YKT6, YOD1, YWHAB, YWHAQ, YY1, Z83844.1, ZBED6, ZBTB10, ZBTB33, ZBTB34, ZBTB39, ZBTB40, ZBTB43,
ZBTB44, ZBTB47, ZBTB5, ZBTB9, ZC3H11A, ZC3H7B, ZCCHC2, ZDHHC16, ZDHHC7, ZDHHC8, ZFAND3, ZFHX2, ZFHX3, ZFP36L1, ZFYVE1, ZMAT3, ZMYM1, ZMYM4, ZMYND8, ZNF106, ZNF12, ZNF134, ZNF142, ZNF213, ZNF217,
ZNF22, ZNF254, ZNF264, ZNF326, ZNF346, ZNF395, ZNF443, ZNF445, ZNF460, ZNF493, ZNF592, ZNF609, ZNF618, ZNF627, ZNF687, ZNF689, ZNF704, ZNF780B, ZNF799, ZNF821, ZNF844, ZNF90, ZNFX1, ZNRF2, ZNRF3,
ZRANB2, ZXDB, ZYX
